# NR5A1 (nuclear receptor subfamily 5 group A member 1)

Organism: Homo sapiens
Source: ChEA3 tissue library, lymphatic
Content: genes co-expressed with the factor in samples of this tissue

Co-expressed genes (300):
CDK2AP2P3, GDPD2, PDLIM2, AIF1L, CCM2L, EMID1, HK3, NOX5, MYO7B, S100A12, IL34, FHOD1, PTGER4P2, ATG16L2, EXOC3L1, PTGER4P3, AMHR2, PTPRH, NKX2-5, PITPNM3, GDPD5, PLEKHG5, AP2A2, CDK2AP2P2, ARHGEF40,
NKX2-3, JDP2, FCGRT, SERPINA5, AFAP1L2, SIGLEC11, WDR86, HOMER3, C1QA, SLC9A5, KAZN, AC255361.1, RP11-807H22.6, CDH4, ARAP1, C2CD2, CRHBP, P2RY6, GP9, STAB1, SHANK3, SH3BP2, APLNR, RP11-889L3.1, LRRC25,
RASL11B, EPHA8, GSDMD, SLC16A9, PWWP2B, RENBP, KAZALD1, ABLIM2, LILRB5, MYO15B, CD5L, DNASE1L3, C1QB, PRR5L, LRFN2, OSCAR, CPLX3, MAFB, LAMC3, C1QC, ETS2, STAB2, NADK, PLXNB2, NAT8B,
NOS3, HMOX1, AC008984.7, NFE2, TRPC2, TBX2, PACS2, PLEKHO2, NPDC1, EGLN2, OLFML2A, OR5BP1P, CEACAM4, IGLV3-24, RAB24, ABTB1, CD300A, UNC93B1, NDST1, SDC3, CSF1R, LIMS2, PCDH17, HEXD, RGL2,
PDE2A, RP13-52K8.1, CFP, TLX1, SPIC, CSF3R, MXD4, IGHD3-9, VSIR, VSTM2L, EHBP1L1, AC079325.6, SNTG1, PLVAP, RP11-263F14.3, INSR, FAM110B, FAAP100, PTH1R, AC005102.1, CTD-3187F8.15, CFAP91, RTN1, ENGASE, WSCD1,
KCNT1, S100A8, HCK, GFRA2, LILRB2, FDXR, NLRC4, LL22NC03-88E1.18, NUP58P1, SPI1, MCOLN1, GSDMC, RETN, GALNTL6, LDLRAP1, CXCR2P1, IGSF21, HELT, ADRA1B, LLGL2, RAB20, PDGFRA, ITGA1, TPO, CR2,
TMEM259, MICALL2, SDK1, ABCC5, P3H2, TCIRG1, EFHD1, DAAM2, GPBAR1, IGHV4-55, KCNJ5, SERPINB6, ARHGAP27, SLC40A1, ADRA2C, GRN, CXCR1, CDCA4P3, LINC02572, OR5AO1P, EFHD2, SAMD11, CD163, FCGR3B, HYAL2,
PTGER1, LILRB3, VNN2, SFTPC, ADRA2B, DEFA1B, FAM30B, SLC11A1, EXD3, PHETA1, KLF14, TLE2, TMTC1, SEMA7A, ANGEL1, RAB11FIP5, CEACAM3, MS4A7, LGALS7B, SOAT2, TAF1C, FPR1, VCAM1, IL1R2, FAM187B,
EIF4A1P1, CHRNA4, SCRT2, PTPRN2, RP11-807H22.5, OGFR, FGF12, PCED1A, PEAK1, DENND1A, RP11-185O21.1, RAPGEF3, P2RY13, SEPTIN4, ADAMTS5, TNS3, TCF21, FCN1, CD163L1, IGHJ1P, ARVCF, TNFRSF14, KIF19, ABI3, OR5G1P,
CD36, NCF2, TMEM150B, RNASET2, CES1P2, MBD3, LCN10, TMPRSS9, THEMIS2, RGL1, PIK3AP1, MIER2, PCDH7, DEFA3, NAV3, LLNLF-191E4.2, SIPA1, MYO9B, CROCC2, OR5G3, GIPC2, FLYWCH1P1, AIF1, FGR, OR52K3P,
SCT, EDN3, RAPGEF5, TNFAIP2, HSPA12B, CMKLR1, MMP8, FRZB, SLC38A11, RP11-676B18.2, CCL24, VN1R28P, RBM22P3, CEBPE, ARHGAP28, RP11-848G14.5, RP11-648L3.1, CXCL6, CLIC5, CR1, TCHH, COXFA4L2, CCL14, HYAL1, ALS2CL,
NAIP, CD68, ANKDD1A, PHC2, FBLN5, PTPRB, RPH3AL, OR2AJ1, PADI2, FOLR3, GATA6, NDRG2, NKD2, TBXAS1, EXTL1, GAA, CAMK1G, MEST, VMO1, TGFBR3, SEMA3F, KIF17, MMP25, PF4V1, GP1BB
